Organism: Caenorhabditis elegans
Source: WormEnrichr library Anatomic Associations WormBase 2018
Set type: genes associated with an anatomical structure

Genes (9):
- elt-2 (Transcription factor elt-2)
- F53H8.3 (Major facilitator superfamily (MFS) profile domain-containing protein)
- K04F10.2 (Protein KATNIP homolog)
- mir-240 (ncRNA)
- mir-786 (ncRNA)
- nhr-178 (Nuclear Hormone Receptor family)
- nhr-79 (Nuclear hormone receptor family member nhr-79;Nuclear receptor domain-containing protein)
- rpl-5 (Large ribosomal subunit protein uL18)
- srh-2 (G protein-coupled receptor;Serpentine Receptor, class H)

Set: int1VR(WBbt:0004355)
